Organism: Homo sapiens
Source: Harmonizome dataset Pathway Commons Protein-Protein Interactions
Set type: interacting protein
Association: protein-protein associations from low-throughput or high-throughput protein-protein interaction data
Measurement: association by data aggregation

Genes (94):
ABHD10, ANXA1, ASPH, BLOC1S5, CDC37, CDC45, CEP78, CHEK1, CLPB, CMC1, COA1, COA3, COX14, COX15, COX16, COX4I1, COX5A, COX6C, CRNN, CTNND1, CYCS, DIP2B, DNAJB1, ECSIT, EMILIN3,
ENPP1, EPDR1, EPPK1, GLG1, GPC4, GTF3C1, GTF3C3, HACD3, HADHA, HADHB, HLA-H, HNF4A, INA, KEAP1, KRT4, KRT73, LAGE3, LLGL1, MARK2, MAVS, MICU1, MICU2, MRPL38, MRPS9, NBR1,
NDUFA5, NDUFAF1, NDUFC2, NDUFS2, NEFM, NIPSNAP1, NIPSNAP2, NSUN4, OCIAD2, OMA1, OSBPL8, PARS2, PLEC, PNKD, PRKCI, RAD54L2, RDH13, RPL19, SARS2, SAV1, SFXN1, SFXN4, SLC25A11, SLC25A12, SLC25A3,
SMIM20, SQSTM1, STK3, STK4, SURF1, TCEAL2, TIMM21, TIMMDC1, TMEM160, TMEM177, TMEM223, TMEM70, TMLHE, TMX1, TRMT61B, TWNK, UBC, VIM, YME1L1

Set: COX11
COX11 cytochrome c oxidase copper chaperone. Cytochrome c oxidase (COX), the terminal component of the mitochondrial respiratory chain, catalyzes the electron transfer from reduced cytochrome c to oxygen. This component is a heteromeric complex consisting of 3 catalytic subunits encoded by mitochondrial genes and multiple structural subunits encoded by nuclear genes. The mitochondrially-encoded subunits function in electron transfer, and the nuclear-encoded subunits may function in the regulation and assembly of the complex. This nuclear gene encodes a protein which is not a structural subunit, but may be a heme A biosynthetic enzyme involved in COX formation, according to the yeast mutant studies. However, the studies in Rhodobacter sphaeroides suggest that this gene is not required for heme A biosynthesis, but required for stable formation of the Cu(B) and magnesium centers of COX. This human protein is predicted to contain a transmembrane domain localized in the mitochondrial inner membrane. Multiple transcript variants encoding different isoforms have been found for this gene. A related pseudogene has been found on chromosome 6. [provided by RefSeq, Jun 2009] (NCBI Entrez Gene Database, 1353)
Link: http://www.ncbi.nlm.nih.gov/gene/1353
